transcription-coupled nucleotide-excision repair, DNA damage recognition
Pseudomonas aeruginosa PAO1, Gene Ontology annotations

The identification of lesions on the actively transcribed strand of the DNA duplex as well as a small subset of lesions not recognized by the general nucleotide-excision repair pathway.

Identifier: GO:0000716
Parent terms: is a nucleotide-excision repair, DNA damage recognition; part of transcription-coupled nucleotide-excision repair
Aspect: biological process
Evidence codes: IBA biological aspect of ancestor; IEA electronic annotation

Genes annotated directly (1):
- mfd (transcription-repair coupling factor): involved in, IBA; IEA
